Organism: Rattus norvegicus
Source: Gene Ontology annotations
Aspect: biological process
Evidence codes: IBA biological aspect of ancestor; IDA direct assay; IEA electronic annotation; IMP mutant phenotype; ISO sequence orthology; ISS sequence or structural similarity

Genes annotated directly (13):
- Cntf (ciliary neurotrophic factor): involved in, IDA PMID:11771938
- Edn1 (endothelin 1): involved in, IEA; ISO
- Edn2 (endothelin 2): involved in, IDA PMID:1533364
- Edn3 (endothelin 3): involved in, ISO
- Kiss1r (KISS1 receptor): involved in, IDA PMID:11457843; IBA
- Nell2 (neural EGFL like 2): involved in, IMP PMID:18547942
- Nmb (neuromedin B): involved in, IDA PMID:8136736; IBA
- Nmu (neuromedin U): involved in, IMP PMID:17726140
- P2ry1 (purinergic receptor P2Y1): involved in, IDA PMID:19515986
- Snap25 (synaptosome associated protein 25): involved in, IMP PMID:15147232
- Sox11 (SRY-box transcription factor 11): involved in, ISS; IEA; ISO
- Tacr1 (tachykinin receptor 1): involved in, IMP PMID:15613740; IEA
- Tacr3 (tachykinin receptor 3): involved in, IEA

Genes annotated directly: acts upstream of or within, ISO (4):
Creb1, Ghrh, Ghrhr, Ptpn11

Further genes annotated to more specific terms (185):
Aacs Abat Abcc8 Abcg1 Acsl4 Acvr2a Adcy8 Adcyap1 Agt Aimp1 Aldoa Arhgef7 Arrb1 Atg7 Bad Baiap3 Blk Bmp6 C1qtnf1 C1qtnf12 C1qtnf3 C2cd2l Cacna1c Cacna1d Cacna1e
Cacna2d1 Cacng4 Camk2n1 Camp Capn10 Cartpt Cask Casr Cckar Cckbr Cd38 Crh Crhr1 Crhr2 Cyp19a1 Cyp27b1 Dab2 Doc2b Drd2 Dynll1 Ecrg4 Efna5 Egfr Ffar1 Ffar4
Fga Fgb Fgfr1 Fgfr4 Fgg Foxl2 Fto Gabbr1 Gal Galr1 Gcg Gck Ghrl Gip Gipr Gja1 Glp1r Glrx Glud1 Glul Gnaq Gnas Gper1 Gpld1 Gpr27
Gpr39 Gpr68 Gprc6a Grp Hcar2 Hcfc1 Hfe Hif1a Hnf1a Il6 Ildr1 Inhbb Irs1 Irs2 Isl1 Itsn1 Jak2 Kif5b Kiss1 Lep Lepr Lif Lrp1 Lrrc8a Mcu
Mfn2 Mir7b Mlxipl Mpc2 Mrgpre Myb Myh9 Myrip Nadk Ncoa6 Neurod1 Nkx3-1 Nkx6-1 Nlgn2 Nnat Npy Npy2r Nr0b2 Nr1h4 Nucb2 Oga Osbp Oxct1 Pck2 Pdx1
Pex5l Pfkfb1 Pfkm Pla2g3 Pla2g6 Ppard Pparg Ppp3cb Prkce Prkd1 Prkn Psmd9 Ptbp1 Ptger3 Ptger4 Rab8b Rac1 Rasl10b Rbp4 Retn Rfx6 Rph3al RT1-Db1 Runx1 Sct
Selenot Serp1 Sirt1 Sirt3 Sirt6 Slc25a12 Slc2a2 Slc30a8 Smad4 Snx4 Sox4 Spink1 Spp1 Sstr5 Stx4 Sybu Tac1 Tardbp Tcf7l2 Tfr2 Tm7sf3 Tmf1 Tnf Tnfsf11 Trh
Trpa1 Trpm2 Trpm4 Trpm5 Ucn Ucn3 Vamp7 Vamp8 Vdr Vsnl1

GO term: positive regulation of hormone secretion
Any process that activates or increases the frequency, rate or extent of the regulated release of a hormone from a cell.
Identifier: GO:0046887
Synonyms: up regulation of hormone secretion; up-regulation of hormone secretion; upregulation of hormone secretion
Parent terms: is a positive regulation of cell communication; is a positive regulation of signaling; is a regulation of hormone secretion; is a positive regulation of secretion by cell
Regulates: positively regulates hormone secretion
Child terms with annotated genes: positive regulation of gonadotropin secretion (10); positive regulation of adiponectin secretion (3); positive regulation of peptide hormone secretion (155); positive regulation of histamine secretion by mast cell (4); positive regulation of parathyroid hormone secretion (4); positive regulation of steroid hormone secretion (17); positive regulation of testosterone secretion (4)
